Organism: Gallus gallus
Source: Gene Ontology annotations
Aspect: cellular component
Evidence codes: IBA biological aspect of ancestor; IEA electronic annotation

Genes annotated directly (1):
- COL4A2: part of, IBA

Genes annotated directly: part of, IBA; IEA (4):
COL4A6, COL4A1, COL4A5, COL4A3

GO term: collagen type IV trimer
A collagen heterotrimer containing type IV alpha chains; [alpha1(IV)]2alpha2(IV) trimers are commonly observed, although more type IV alpha chains exist and may be present in type IV trimers; type IV collagen triple helices associate to form 3 dimensional nets within basement membranes.
Identifier: GO:0005587
Parent terms: is a network-forming collagen trimer; part of chicken-wire-like collagen network
